Organism: Mus musculus
Source: TFLink, small- and large-scale evidence

Targets (438):
Park7 Taldo1 Lrrk1 Adam8 Liph Gcm2 Igkv12-38 Gstm1 Parvb Scmh1 Arhgap21 Fh1 Tmem38a Kat2b Atf1 Mfsd11 Cdc42bpa Atg7 H2-T22 Itfg1 Creg1 Nprl3 Tlcd2 Bdh2 Cltc
Ubxn7 Slc39a13 Dnajb1 Adgre5 Adrm1 Med13 Eloc Niban2 Gpr137 Ss18l1 Stam2 Plcg1 Tmt1a Adam3 Hsp90ab1 Amotl1 Cd46 Aox1 Dpf2 Dapk2 Arhgap15 Agrn Trbv1 Lgalsl Mrpl14
Rnpep Egln2 Mrps28 Abcf3 Ehd1 Rnf113a2 Cdk14 Txlnb Or1e1 Pitpnm3 Kbtbd12 Lrrfip2 Nkiras1 Evi2b H3c2 Fgd4 Sugp2 Usp14 Flot1 Or1e1f Ccl24 Myo18a Tuba4a Sufu Canx
Igfn1 Osbp Cxcl10 Pkd1l2 Afdn Peds1 Dynlt4 Rbks Il2 Ptges3 Rusc2 Zfp367 Emc9 Crlf3 Aldh9a1 Coasy Cbr3 Prdm16 Spta1 Klc1 Prdx2 Arhgap23 Fam219a Mmp9 Zwint
Slc22a4 Nup153 Keap1 Arhgdib Gm16181 Nbeal2 Csdc2 Gm6034 Cimap2 Bicdl1 H6pd Mrpl32 Mapkap1 Ccser1 Clcf1 Plscr3 Asf1b Ttll11 Smyd4 Zfp91 Ppa2 Tomm20 Atf6b Atp8b4 Il6
Mocs1 Cox20 Tnf Txnrd1 Cr2 Psmd11 Olfm2 Eif4g1 Dagla Mepce Scml4 Atl3 Galnt2 Pla2g6 Dnmt3l Midn Epb42 Tpbpa Msh3 Sapcd2 Tmbim6 Calr3 Zswim1 Smim7 Ino80
Twf2 Snx10 Srxn1 P2rx6 Sds Tmem209 Sec31a Gtf2a1 Izumo1 Agfg1 Hbb-b1 Slc72a1 Dock9 Ints2 Adnp2 Dstn Vdac1 Nol11 Akap8l Ctsd Rpl22l1 Cxcl5 Ogfod2 Zfp963 Ccdc107
Dmc1 Map2k7 Rmc1 Serpina5 Ahsa1 Slc1a2 Gm11168 Slc11a1 Ppcdc Lztfl1 Knstrn Ankle1 Rida Cst7 Psme3 Vmn1r33 Capn2 Tnpo1 Pkd1 Ubc Birc6 Lrrc8d Rbbp7 Fancc Txn1
Hacd4 Psmd1 Faf1 Usp10 Iftap Pitpnm2 Gapdh Dnai1 H2bc27 Gca 2700049A03Rik Psma7 Btnl9 Shc1 Myo1e Creld1 Mllt3 Cdca2 Ndel1 Gtf2a2 Maml3 Cavin2 Timm13 Ubr4 Treml2
Ctla2a Lrrc74b Diablo Clcn3 Gnat2 Zfp771 Parp16 Btbd19 Bad Ubb Bptf Inpp5b Hbb-bs Smg5 Arl8a Serpinb9 Gbe1 Zcwpw1 B230104I21Rik Mri1 Ctla2b Ndufaf4 Ncf1 Mat1a Srd5a3
Gm10722 Psmb6 Robo3 Fetub Asl Tbxas1 Fgfr2 Oxsm Myl6b Nuggc Glrx Brd2 Vezt Neu2 Ptch1 Prdx1 Clip1 St7 Eif1ax Pgs1 Stk40 Spmip2 Stoml1 Numbl Ap1g1
Atosa Vipas39 Mgst2 Pxmp4 Tmcc2 Rps14 Cilp Unc80 Hbb-b2 Rab18 Mylk Slc25a38 Rpl11 Gsk3b Maco1 Snrpc Tbcel Loxl3 Nqo1 Pecam1 Arap1 Rpl15 Tpp2 Abcb6 Trafd1
Cpsf6 Mef2c Angpt1 Fyb1 Popdc2 Trak2 Zbtb20 Calcoco1 Pafah1b1 Zer1 Vcp Psmb2 Txnl1 Cdc42se1 Rsad2 Csgalnact2 Rapsn Nars1 Pcbp3 Mast2 Kbtbd7 Gclm Furin Slc20a1 Ctdp1
Nt5dc3 Zfp790 Ptafr Tmem161a Aldoa Gsr Leng8 Aldh18a1 Bsdc1 Cyp4f37 Sass6 Slc24a5 Crcp Zbtb37 Srrm2 Wdfy3 Dysf Zrsr2-ps1 Slc45a4 Adgrg1 Npm2 Smim3 Sftpa1 Daam1 Hycc1
Tpm3 Metap2 Mllt11 Slco1c1 Rtn4 Tyms Gcc1 Mocos Zfp652 Acss2 Fam32a Psmc1 Slc39a4 Pla2g12a Tfec Rex1bd Ston2 Ifrd1 Rc3h1 Pwwp2a Rheb Atp6v0a1 Rtca Tgfbr3 Stau1
Gm10717 Slc22a12 Dnajc13 Crtc1 Cenpu Slc38a10 Csf1 Zcchc17 Zfp426 Hmbs Mogat1 Srsf2 Prss55 F2r Rpl14 Cd1d1 Abcc6 Serpinb9b Rassf3 Fam107b Plaa Papss2 Gp5 Commd1 Katnal1
Zmynd8 Lpin3 Sqstm1 Zfp414 Zfand5 Dnajb9 Tdrd7 Pold2 Pf4 P2ry12 Mafg Ppm1f Hnrnpa2b1 Acadm Slc2a3 Oser1 G3bp1 Isy1 Zfp574 Ikbkg Thra A630095N17Rik Rbm25 Atf7ip Rab6a
Srp19 Pir Fmn1 Cep112 Slc7a11 Evi5 Slc4a1 Pcyox1l Efhd2 Nsmce1 Ncf2 Arrb2 Tedc2

Transcription factor: Nfe2 (nuclear factor, erythroid derived 2)
